Organism: Homo sapiens
Source: ChEA3 tissue library, endocrine glands
Content: genes co-expressed with the factor in samples of this tissue

Co-expressed genes (300):
TMIGD2, ANKUB1, EIF4E2, STAC2, GFRAL, MTCYBP18, LYRM7, NLRC3, PLEK2, BEND2, GMEB1, CPT1C, CYP20A1, RPLP0P2, RP11-124D2.7, SPRYD4, GADL1, CHEK2, WHAMMP3, HNRNPA1P40, C2orf92, CXorf38, PTK6, AC010886.2, ARMC10,
MTND1P9, CENPV, ZNF7, OR1AB1P, GID4, RP1-283E3.4, MRPS17P1, ZNF713, SLC35E3, CFAP97D1, ZNF114, MTCO2P12, SPC24, GNRHR2, MSANTD1, GOLGA6L22, RTBDN, MICOS13, MTATP6P2, GPR173, RP11-69M1.3, NAALADL2, KLRG1, HMGB1P8, TMEM156,
RP11-280O24.3, ELOCP33, CACNA1F, BCL2L15, TNIP3, ZNF385C, MTCO1P40, IAPP, DUXAP7, STARP1, POLM, TFR2, HSPD1P6, RP11-522B15.6, ALDH8A1, RP11-209A2.1, CMSS1, MTCO1P14, UTS2B, PROSER3, C10orf143, PRSS27, ZNF215, RP11-382D8.5, RP11-804M7.1,
SFXN2, POU2AF1, PPP1R14A, RP11-254B13.4, ZNF492, DNASE1L3, SLC15A1, RP11-10O17.1, ZNF90P1, CTCFL, RP11-745A24.2, SCML4, DAPK1, DYNC2LI1, RP11-465B22.3, NKIRAS2, DHRS7B, TACR2, MTCO3P12, DSN1, NUCLEOLINP1, PSMG4, RP11-606M12.1, RP11-560G2.2, C4BPA,
DCC, MYT1L, LLPH, CYP4F22, TMPRSS3, CTD-2301A4.1, ADGRG4, KCNC2, GGTA1P, DLEU1, RP3-403A15.5, GPALPP1, TUBBP1, CHRM2, CACNA1G, SLC25A33, TBPL2, MTND2P16, RP11-270M14.1, CA14, ZNF583, ZBTB25, MTX1, EPHA10, CD180,
AC092933.4, ZNF670-ZNF695, RPL13P12, ZNF774, ZNF584, SAMD15, CHL1, RIMKLA, C5AR2, ZDHHC12, RP3-370M22.8, RP11-404O13.4, MRPL14, POLR2D, MTRNR2L3, AC073065.3, VMAC, MTND5P9, ZNF660, TRIM34, ZNF321P, ANKRD62, C9orf72, AK7, TBC1D27P,
HFE, MTRNR2L7, RPL18AP15, SLC38A9, WDR73, GPR12, ICA1L, MAS1, POLR2L, LDHAL6A, PIGL, TRPM8, GAPDHP72, ATP1B4, MTCO1P2, ZNF383, SEC14L4, HSD17B2, GCC1, HAUS8, ZNF551, PODNL1, CTC-512J14.7, JAM2, DMBX1,
RP11-475C16.1, RP11-353H3.1, RTL8C, HMGB1P39, MTCO2P2, SLC52A1, AGBL2, RPL23AP82, RP11-352E6.2, ASB18, GRIA3, ABCB9, CACNB4, RNASEH2C, PGBD4, SCHIP1, LYSET, CD3G, GEMIN2, MAMDC4, ZNF605, FAM221A, RP11-294O2.1, RP11-386I23.1, ZNF544,
RP11-726G1.1, GADD45G, B9D1, ZNF493, OPRK1, FAM174C, MYOZ3, WDR54, MYB, CNKSR3, ALOX15, ZNF169, SIRPB2, TRIM46, SYT9, KCNA7, KIRREL3, FAM227A, RP4-701O16.5, RP11-9D8.1, RPS6KA5, NOS1, SRRD, RNF170, SPIRE2,
ITK, ADGRF2P, DTWD2, RPSAP15, TMC7, DRAXIN, KIAA2012, ACTG1P17, RP1-228H13.1, TMEM154, GOLGA6L1, KCNG4, TMEM67, MTND6P3, TMPRSS7, EHHADH, KCNB1, ZNF677, RP5-961K14.2, CFAP20DC, MTRNR2L4, OAS1, RP11-503N18.5, RP11-613F7.1, METTL15,
METTL16, ODCP, TMEM213, PDILT, EFCAB5, TLR6, FAM204A, NPM1P18, OPRD1, SPATA31C1, NDUFA8, RP5-994D16.11, SLC6A4, AC004953.1, ZBP1, NDN, PHACTR3, AP005901.1, ST3GAL2, ZNF18, RP11-553N16.1, WNT9B, CA5A, POLN, ZNF527,
LHFPL5, AC006386.1, AC012005.1, TNFRSF17, RAD51C, RP4-803A2.1, RAB42, ZNF891, APOBEC3D, VWA2, HSD17B13, RPS12P26, TFIP11, POU5F1, DDX11, DNAJC7, SDR42E1, DAMA-236L13.20, ZNF780A, CCDC167, SHISAL2A, MRE11, KCTD19, ZNF37BP, EFCAB12

Transcription factor: ZNF573 (zinc finger protein 573)
